Organism: Homo sapiens
Source: Gene Ontology annotations
Aspect: biological process
Evidence codes: ISS sequence or structural similarity

Genes annotated directly (1):
- NUTF2 (nuclear transport factor 2): involved in, ISS

GO term: protein localization to nuclear pore
A process in which a protein is transported to, or maintained in, a nuclear pore.
Identifier: GO:0090204
Synonyms: protein localisation to nuclear pore
Parent terms: is a protein localization to nuclear envelope
